TG(18:1(11Z)/22:5(4Z,7Z,10Z,13Z,16Z)/20:2n6)
Homo sapiens, Harmonizome dataset HMDB Metabolites of Enzymes

Link: http://www.hmdb.ca/metabolites/HMDB49542
Set type: metabolite
Association: protein-metabolite associations by manual literature curation
Measurement: association by literature curation

Genes (34):
APOB, MGLL, DGAT1, LIPE, APOE, LIPA, LPL, APOA1, PLB1, APOA4, PNLIP, LIPF, APOC3, SLC27A1, DGAT2, CD36, CPT1A, PNPLA4, APOA5, PNLIPRP2, CETP, PNLIPRP1, MOGAT3, MOGAT1, MTTP,
CES1, CPT1B, MOGAT2, CPT2, PNPLA3, LIPC, LIPG, P4HB, CEL
